Organism: Homo sapiens
Source: TFLink, small- and large-scale evidence (part 3 of 4)

Targets, continued:
MMEL1, MAP7D1, LAMP3, ZMPSTE24, NCKAP5L, ZNF628, ENTPD6, SLC39A14, TMEM18, USP33, SLC12A4, TBC1D5, PRMT7, RRP12, TRIM36, OSM, RPRD2, LONP1, C6orf62, OSBPL1A, OXA1L, VPS35L, LTO1, ZNF146, GRWD1,
SLC35E2B, FAM185A, CREBBP, CTNNBL1, SIGIRR, MAPK11, INPP5K, HRH1, CALM3, AKAP7, ENY2, BAG5, IQUB, HSD17B7, PHC1, G3BP2, TRMT10A, SEMG1, RAB33B, ARMC2, FH, AKIRIN2, ITGB8, MED19, L3MBTL1,
KCNIP2, SND1, FXR2, ZNF551, NECAP1, USO1, MYT1, EEF1AKMT3, TOM1L2, TMEM50A, IL17RB, SLC2A8, MPV17L, TLR4, SMG6, NUBP1, SNAP29, PTRHD1, AUTS2, TMEM144, SMNDC1, TIMM13, CDIN1, FBXW11, E2F3,
NBEA, DDX39A, PHETA1, SPDYC, PLA2R1, ZFYVE19, OFD1, TAGAP, RARS1, IFT22, APOBEC3F, ABCB10, OPLAH, SMC1B, NEK9, ESRP1, KPNA6, TSPAN15, ANKRD1, IFIT5, PCBP3, EIF2AK1, CLIC4, NOP58, PDK4,
CIC, ANKRD53, LUZP1, PSMC5, CLDN4, RPS20, CHPF, PLEKHG2, TRBJ1-2, TTC1, TMIGD3, C22orf46P, CHSY1, MAML3, GSDMB, TRIM24, SCLT1, HS2ST1, ATP6V1E1, ZNF793, PSMC6, DRAP1, MARCKSL1, OGFOD3, LSM14A,
ZDHHC4, SLC44A1, LMBRD1, SEC22C, NUFIP2, IMPDH1, NFYC, TAL1, FAM53C, H2AC14, PEX5, CD300LF, EWSR1, ASAP3, IQGAP2, RABIF, DOCK1, CIB2, GOLGA2, PURG, ACSL4, CAMK1G, INTU, SLC2A1, ACTR5,
PPM1A, EVI2B, NAGK, ZNF160, HEATR6, ZFAND2A, SEC24A, ZNF107, UQCRC2, STC2, POU6F1, EXOC6B, UBALD2, TMEM41B, GCSAML, GET4, ARL17A, MAP4K3, UBR2, FUT1, ELMO1, BTBD10, TOMM7, ARCN1, PIGA,
TLE4, BACH2, ZBED3, MLIP, SIRT6, TMEM14A, ZSCAN30, C1orf116, MAGI1, DEPDC4, REM2, PARP15, ARID5A, ACOT9, BRMS1, MCAT, SNRNP40, PAXBP1, RIMKLB, CREBZF, PPCDC, AGPAT5, ATRIP, PBLD, RBMXL1,
NEDD9, BMF, MRPS33, GPAM, NPIPB8, DSP, SRP14, LDB1, MASP1, ANKRD11, FN1, KIZ, MED13, QTMAN, NOP14, PRKCG, ST20, FBXO7, ZNF14, KLHL7, PPP1R35, ABCB9, SERHL2, TEX12, HMGXB4,
ARF4, SHPRH, TTC19, TRAF7, GAN, CEBPZOS, UGT8, ASF1A, NTAN1, AP1S1, MLXIP, UFSP1, RASL11B, SETD6, THAP8, MSH3, NOCT, RRAS, ZNF567, WDR77, AEN, PHAF1, NOL11, CDT1, RPS6KA3,
DISP3, NT5DC3, BUB3, CCNH, ARHGEF1, ADAMTS4, CNTRL, RAD23A, LSM6, FBXO11, TFIP11, RAB2A, CLINT1, ERBB3, CLK2, ZNF148, RELB, OSGIN1, SRRM2, GEMIN5, ZSCAN16, CEP120, SLC2A11, HMGA2, LCMT2,
NAA38, ATOH1, PSD4, TMEM131, KRABD4, COXFA4L3, FHL3, PFN1, PRRT2, COX7B, PPP3CC, POLR2C, SERPINA5, RP2, HOXD8, GFY, HOXD1, ERC1, JAM3, MAP4, TET2, MIER2, RAB17, ACOT8, ITGB6,
TRIM38, DAZAP2, BRMS1L, NCBP2AS2, WAPL, ZNF875, TAF1C, VIM, YPEL3, PLCD1, SH3GLB1, STIM1, RNF4, ZBTB26, RPS4Y1, ANKRD40, ROPN1L, SEC61A2, IER3, PUM2, MYMX, FYN, ACAT2, DPY30, NXPE2,
NKAP, AIF1, APEH, ZFHX3, GLUD1, LBHD1, POLR2A, MORN2, GRAMD4, TCF25, ATP7B, SPNS3, BTG1, WLS, HDGF, FAM222B, IRX3, MYBL2, BMAL1, DLST, RIC8A, ANAPC10, SNAPC3, SRCIN1, SNX29,
PTPN1, SQOR, MATCAP2, MPC2, SIRT3, ZNF417, SCN4A, UNKL, PPME1, ZNF609, PSME3IP1, MACROD1, TRAPPC9, C1orf167, ZNF320, TSPAN1, SPACA9, CRACR2A, ITGAL, C1orf52, LOC402624, TTC6, CCL27, WDFY3, ZNF444,
IL1RN, THBD, EME1, C6orf132, ZMYND8, GK, DNAH14, C3orf52, ZNF678, IKBKE, SIK3, PRKD3, CARD10, LIMD1, CD36, NT5C3A, MALSU1, CYP4F3, SF3B3, SEC14L5, PSIP1, FAM124B, IL18BP, ZFAND4, ATG14,
RAB31, ZNF267, KIAA0930, MED16, PDGFC, EPB41, IFI16, FANCC, LHFPL2, REEP3, POP1, CHRNA5, RTN3, ARSK, PRICKLE1, H2AC4, SEMA6C, SLC8A2, JADE2, HOXC13, TIGD2, TTI2, PHIP, C4orf51, CASP2,
HEXB, KDM6A, MELK, ARHGAP45, DLG2, MAK16, HEATR5B, CAV2, ARMCX2, CHD3, ZDHHC12, TM7SF3, C8orf82, BAG2, FGF7, CCDC90B, TNFAIP2, PRIMPOL, FEZ1, GTSF1, DNAJC6, NUP54, PHF5A, TRAPPC8, RC3H1,
DYNLT3, USP4, FEM1C, SVIL, SLCO5A1, FCGR2A, MAN2A1, CWF19L1, SLC17A5, ABCA10, HDDC3, SP4, B4GAT1, HIRA, SS18L2, PIK3R3, ST7, ACTN3, LGR5, BOP1, SRM, DRC4, DCAF4, ZBTB47, MTHFR,
S100A1, BARX2, BAG3, HIPK1, ARHGAP5, LTB4R, NFU1, TAPBP, ALOX5AP, COA4, REST, SUV39H1, PSMA3, MAP6D1, RELA, ANXA8, HSD11B1, RAB4B, ZNF202, NTMT1, OVCA2, ANKRD18B, STRBP, PUS3, TMEM247,
REPIN1, NDUFAF4, EEF1AKMT2, SRGAP2C, KEAP1, RDH13, LYSMD1, CTCFL, DHCR24, GK5, PDLIM5, RPUSD1, PRDX1, RNF114, SACK1D, PMPCB, QTRT1, FGB, HSF1, GABRP, NUS1, MTIF3, ANKRD13C-DT, LRPAP1, ZBED4,
ULBP1, JPT2, GPRC5C, RANGAP1, USP35, TRAPPC3L, LIPC, FLAD1, RPLP1, NOP16, FAM114A2, MDM4, DDA1, HEBP1, MFN2, LSM8, ABCA9, MRPL17, ARHGAP33, ATP5F1D, ADH4, EEF1E1-BLOC1S5, ROR2, ZNF703, PRSS3,
CENPP, PAFAH1B2, ZNF211, ADH6, BAP18, HENMT1, CDKN1B, PORCN, NID1, PLXNB1, PTTG1, BRF2, TEX14, MTRF1L, MXD1, SART3, ABHD17B, ZNF556, PFDN4, PPP1R1B, USP12, OGA, LAGE3, TRIM4, EDA,
ATG9B, IMPA2, WTAP, DNMT3B, DMAC2, UNC5CL, PGRMC1, CLPP, GOLM1, PSMC2, MEN1, MBLAC2, OPA3, ATP6AP2, NKX3-2, RBM15B, EGF, ATG4C, ARSA, SHISA5, HAUS5, SPART, ATP6AP1, TMEM120A, MTCH1,
FNIP2, ZNF490, USP20, CCNB3, ANAPC11, PDE12, ZNF384, DZIP1L, PPM1M, LZTR1, WDR36, BIN2, FCHO2, CFAP46, PVR, ANKAR, PGM2L1, ZNF473, NUDT1, HSF2BP, DNAJC28, HBG2, SDHB, ZNF610, TAF6L,
TAS1R3, ANXA3, HDHD3, MUTYH, SORL1, LRRCC1, MRPL48, BZW1, CD40, NAT10, RBM43, EDN1, FOXA3, YWHAZ, FBXW2, RCN3, ZNF888, PSRC1, ALDOA, PLRG1, HSD3B7, GPA33, SFXN3, TNNT1, SOCS5,
HACL2, EFEMP2, LIMA1, PHF14, ACOT13, TGFBR1, RBM10, TMEM218, RPS10-NUDT3, TCHP, BCL2L15, HFE, TPR, AMPD2, ZNF683, CPSF2, ARHGEF19, CCDC88C, KLHL8, FAN1, TMCO5A, SLC51A, CD38, PLXNA1, GADD45A,
ANKRD39, B3GNT2, HSD17B1, WHRN, TAX1BP3, SHLD3, LTN1, FBXO24, TMEM161B, BNC2, RAB27A, BECN1, TMEM237, RNASE12, LMF2, C19orf84, ANKRD13D, VGLL2, IZUMO4, MED24, BDH2, SLC9B1, TIMM17B, ATAD3A, ZBTB8A,
SEC62, HERPUD1, PSEN2, ZNF263, ST6GALNAC1, GDA, FAM8A1, SERBP1, GOT2, KPNA2, CCDC30, HLA-F, NPC2, STT3B, IGF2BP1, EHMT1, DACT3, MR1, GANAB, CYBRD1, IGF2BP2, MRPL9, DIAPH1, M6PR, UBE2M,
ARHGAP28, NSUN5, ISM1, DNAAF1, LAMA4, ACSL5, HSD11B2, TMX3, NUP88, POLR1D, NPHP4, RBBP9, GOPC, FARP1, ISCU, DCLRE1C, RUNDC1, FZD9, VPS11, LONRF1, IGSF8, ABHD4, SGTB, LLPH, GATAD2A,
MAP2K4, CARS1, GTPBP3, LRP3, CCND1, GALR1, TAF3, PRXL2A, GRB14, AK9, METTL9, TMC1, INKA2, NRGN, UBAP2L, ZNF775, CHORDC1, HLA-G, HCFC1R1, PDLIM7, CD82, WDR81, PPT2, IL5, SLC20A2,
CTTN, NDUFA10, UBXN7, ANKS6, ANGPTL6, H2BC26, CNST, CERT1, CDC42EP1, USP17L23, MRPL11, STIMATE, NES, UBE2G2, CCNB1IP1, YTHDF1, CRKL, APOH, SGK1, C2orf15, CISH, TMEM8B, CPNE1, RNF149, GUK1,
CLCF1, GPR137C, ERLEC1, CPXM1, BRD8, CCNL2, SPECC1, NADK2, ZNF579, TSLIG3B, FBXO28, FOXD1, PTGES3, SCNN1A, C3AR1, EXD3, FPGS, MRPL22, MT-ND2, LRG1, ZNF436, C10orf67, LSM11, GALNT6, MCM2,
ZCCHC2, METTL16, FBXL6, ZNF438, OGFR, GPBAR1, TAB1, PPFIBP1, TM9SF3, TOX4, MGA, ZBTB12, MAPK8, IL6R, FKTN, GIMAP1-GIMAP5, CC2D1A, BTC, SPTSSB, IL18RAP, PIGF, SEL1L3, UPF3A, VNN2, DDX3Y,
TMEM167A, VPS18, SNIP1, CFAP96, CCNYL1, BAG6, NUP160, XPO5, KISS1, DDX56, MDM2, GPN2, CHUK, WWC3, POC1B-GALNT4, CNBD2, RHOA, PMAIP1, SBDS, RIOK3, SLC25A32, NLRP1, RPS24, POGZ, ZDHHC13,
SMCO4, IQCN, IFI27L1, ZNF546, RASIP1, FKBP4, PADI1, BEND3, SHROOM3, NIPSNAP1, PRDM8, RUSC1, H2BC14, TARBP2, ACTL6B, TLR7, FRMD8, RFK, AKAP11, IFNAR2, WDPCP, TMEM242, ZFY, MBNL1, C1orf53,
ZBTB24, CLEC2B, NMT1, PPFIA3, ZNF57, IFT27, JPH2, SPSB3, TMEM254, JMY, OBSCN-AS1, SYT7, SIRT2, TRAF3, EIF4EBP2, CD164L2, STARD3, SSR1, CAPRIN2, ACAA1, PGD, PNPLA6, WIPF1, VBP1, PPM1G,
H2BC15, FN3KRP, SELENOK, SNRPA1, TMEM253, ZNF250, MRPL2, TBC1D25, CDK14, KANK3, STIMATE-MUSTN1, PRXL2B, STX12, TXNL1, RUNX1, KDM7A, ITFG1, CAPN5, ZNF66, CD44, FLII, MRGBP, TIMM9, CYFIP1, NUP188,
IRF2BP1, TREH, FAM171B, SGTA, USP30, KIF26B, GSS, IL18R1, CFAP210, MEI1, GEMIN7, HSPA8, EOGT, ESF1, FUBP1, RASD1, OR6C3, RNF186, PALS1, MTX3, AVIL, ZNF248, ENTPD2, TFE3, FLNB,
PLEKHS1, TREML2, ERCC2, HAPLN1, ANO8, CD5, KCNC4, TMPRSS4, KDELR3, REXO4, CDC25A, ROS1, ASPM, FAM114A1, USB1, KIF21A, NOL6, SLC51B, RBBP6, MEIS2, HYKK, TMEM74, B4GALT3, MARK3, GPR157,
UBA5, FAM227B, ZNF8, CNNM3, PCBP2, NF1, SLC43A1, TRMT11, NSUN3, TMEM184C, ZNF852, NUDT4B, EPM2AIP1, UBE2Q1, MRPL19, GAPDH, TBC1D23, CARD6, TEPSIN, MTPN, CLTCL1, TMEM41A, MAP3K5, NMNAT3, RASEF,
DHPS, RNPC3, TFAM, ZNF443, MIA2, SDCCAG8, TMPRSS15, TSC22D3, PCNX4, MAN1A1, ATXN7L2, UBP1, CASD1, H2AC21, MAFF, ZBTB5, KAT7, TASP1, PTPRZ1, PPIG, HSPA4L, ATP10D, BTAF1, ARHGEF17, CHCHD7,
NT5C, LDLR, DRG1, CALY, CAND1, SCAMP2, HECA, ZFR2, VPS39, DIP2C-AS1, CSNK1G3, CHST10, CENPT, PSMB4, PIGO, SBK2, DKC1, SEPTIN8, ARHGAP30, SYNPO2, ZNF48, PHF2, C1QTNF6, SKI, ACAD10,
ZNF830, CADM1, FRMD4B, MAN2A2, MBP, MAST3, XRN1, ARL14EP, ANXA6, ALKBH3, RNF24, ICAM5, NDUFB7, USF3, SLC7A2, EOMES, CDNF, LYRM9, ITPRIPL2, DRC3, TBC1D14, GNB1L, LMNTD2, RPL31, ZNF197,
NLRC5, SIPA1L1, RHOT1, SETMAR, RXRB, L3MBTL4, RNGTT, TNFSF8, BCKDHA, VPS36, ZNF700, C4orf54, PDIA4, EEF1A1, STK16, NCOA7, DMXL1, ADGRG7, PTPRE, TMSB4X, GNG3, PPP4R3A, RPL41, EFTUD2, NUP42,
PLAAT3, FAAP24, MST1, TRUB1, ARGLU1, RALB, SERPINB2, POGLUT2, BBOF1, DLX1, ZNF513, CYTH1, MCM5, NOP2, SH3TC1, PSMD4, MGAT5, MTURN, AKTIP, POLR2M, NIT1, ACSL3, SMPD4, SETDB1, TMEM87A,
ANGPTL4, DNAJC25, ACOX3, CKB, ZNF816, IKZF4, UBFD1, KCNAB2, SNUPN, SURF6, SPIN1, CTBP1, COL6A1, POFUT4, SLC36A4, PDCD11, PGGHG, CEP250, MTARC2, MAPK7, PRR13, ANAPC1, AKT3, MLST8, FKBP9,
ELP5, SMCR8, MRPL15, FARP2, YRDC, OBSL1, TMEM238, TIGD5, PICALM, CANX, DEPTOR, GALNT18, LRRC8A, HIF1AN, PPP2R2D, IPO11, SPINDOC, SRSF10, TBXA2R, ZNF554, ATP10A, TIPIN, GEMIN8, TNFRSF10B, IFIT2,
TRIB3, PHC3, ZCCHC9, PPP1CA, DCAF16, CA13, IGSF9B, TOP1, ZDHHC16, PCBP1, SPA17, ZNF318, LRRC41, SH2D2A, GPS2, NELFA, HDAC8, FERMT1, NCAPG, RBM7, CCDC57, FBXO16, CEP162, RNF39, DHH,
ZNF622, SLC26A6, ZNF280D, TTC4, ATF7-NPFF, BTN3A3, PDS5B, PPP2CA, TTC3, DMGDH, OSBP, ACTMAP, NPM1, LARP4B, ZNF213, DIABLO, GJB5, NMI, PBX1, RHOU, IL17RC, SLC19A1, JAG2, LYZL2, KIAA0753,
FLYWCH1, TMEM167B, MT-ND4, C5orf52, PVRIG, HSPBP1, MRPS26, SPATA6, PTK7, RPA2, H2BC11, PIK3C2A, EXOSC9, LIN37, ATP8B3, MFN1, KBTBD2, GALNT3, CCDC42, TECPR1, COPS2, RAP1GAP2, TM9SF1, MTOR, SLC66A3,
STK40, KHNYN, ADAP2, COX20, LMAN2L, HEY2, TCAIM, RAB3IL1, TMEM52, ERH, WARS2, TEX38, DSG2, TUBGCP5, BCL2A1, RDX, VSIG10, ZNF225, TOP3A, POLH, SLF1, ZNF408, SNX12, NSMCE3, ASTN2,
CDKN2C, OSR2, DNAJC16, EEF1B2, DRC12, IGSF6, STAG2, TAF1, CEP97, SPEF2, H2AZ1, CKS1B, MRPS31, RAB1A, ZDHHC20, FAM149B1, LRFN4, SLC38A12, ZC3H7B, TYROBP, PIK3R5, ACTR3C, SYK, TMTC4, PLLP,
XDH, SLC46A3, ZNF223, SLC4A1AP, BANK1, MLYCD, ZBED6, UNC79, TASOR2, RFXAP, RACK1, MCFD2, TUBB2A, FKBP11, FAM193B, PEX1, TTK, RPS13, KBTBD4, GUSB, SETX, C2CD2, ZDHHC17, ASXL1, BLOC1S5,
HDGFL2, IZUMO1, TBCB, RHOBTB3, WDR90, ABHD18, MYCBP2, UNG, OR2AJ1, NABP2, INKA1, ZNF251, INTS9, RFTN1, MICAL2, MTRR, TUBA1C, IFT38, RCL1, DUSP1, LRRC8B, BCL6B, KAT2A, PCDHB8, LRRC24,
GATD3B, SLC22A31, ARFGAP1, SQLE, STPG2, SLC17A7, CDS2, RGS19, CACNA1S, LRRC25, ADH5, EIF5A, RAB11FIP1, ZNF688, MBTPS2, PAGE1, MEF2B, POLR3GL, RASGRP4, CEP55, AQP5, ZNF790, PTRH1, AQP11, VAV1,
SNX10, RASL11A, CYCS, POU2AF1, B4GALT6, HSPE1, SYNRG, HRK, FOXB1, DDX21, PIP4P1, PIAS3, RIC1, FAHD1, ZFAT, SEPTIN4, PRRG4, SPATA33, DTWD1, PLGRKT, ZFC3H1, TRIM21, LYPLA2, TOMM20, CAMK1D,
ZNF639, PILRA, PIK3IP1, HACD1, TNKS2, STX1A, PHF23, CASTOR3P, SMIM24, NCSTN, PITX1, BCAT2, PYGB, COQ10A, AP1S3, CEBPG, ITPR1, PSTK, FAM217B, HASPIN, SH3GL1, JOSD1, COL4A5, GAB2, HMBOX1,
RUNX3, RPL5, CCDC66, PIGH, XRCC3, ANKRD29, SLC25A29, CDK20, KCNV1, INVS, WNT10A, EIF1AD, FRMD6, AUH, USP14, BORCS7-ASMT, TRIM9, CYP4V2, IDH3G, CA11, ALG3, INTS5, CCDC126, TAF15, TMEM232,
ACADSB, DCAF12, GOLPH3L, TM4SF1, MAP3K7CL, ZNF730, SF3B1, TNFSF10, GPBP1, CSTF3, SMIM1, HNRNPC, SPTBN5, PDE4B, FOXN3, COA7, STOX1, PPOX, LMLN, ABCA5, XPO4, ZBED11, ARMC10, ELP4, MYO1E,
PREPL, HMGA1, SYNJ2BP, MPEG1, IKBKG, RPL34, GBP5, GLMN, LILRB2, SWAP70, ASB9, SPATA1, ETS1, GRHL2, RAB11A, FTL, DYRK4, UBXN4, MYO15A, SWSAP1, PFKFB3, MACIR, TGDS, AXL, CPEB3,
CBR4, FAM89A, CHPT1, RAP1B, ZNF597, SLC35D1, IER3IP1, NUTM1, CNOT11, TOE1, DNAJC2, OSER1, XPR1, TMEM170B, CHST3, LARP7, ZFYVE26, TMBIM4, CYP26A1, LDLRAD4, PCMTD1, DEF6, TAB2, C2orf81, RFC3,
THTPA, L3MBTL2, ASIC1, HS3ST1, MPHOSPH6, FTO, PFKFB1, MED28, LUC7L, PRADC1, CCDC86, CIMIP2C, SUOX, PDXK, CIB4, CPS1, RPS23, C4BPA, ESRP2, SP110, KLHL5, RIOX1, FASLG, GGACT, TANGO2,
TLE2, PRSS48, SLC35A1, NT5DC1, C3, ZBED1, CALCR, HCFC2, CAMTA2, MTF1, TMEM140, CABYR, DLG3, ABCB6, RPS6KA5, ARNT, CCNDBP1, TNFRSF14, SYPL1, KEL, STK17B, TRAF6, CPNE2, GALNT4, MKRN1,
SMARCD1, CPSF7, MAX, SLC25A19, COMMD3, ANKRD13C, ZC3H14, RHCG, SAP30, CPT1A, CD59, DNAJB12, HES4, PCDH1, HAGHL, TRAPPC4, ATP1B3, STEAP2, CCNJ, DNAJA2, ZNF428, EHD4, ZCCHC7, FAM199X, SRA1,
PRKRIP1, ZNF493, RAB2B, RREB1, STX10, CDC42BPB, CITED1, SLC50A1, FAM162A, GRHL3, GTPBP2, HDLBP, MED8, ZNF761, RBM42, LTV1, CHST13, CTNS, CFAP299, GPATCH2, ZNF680, TMEM101, PEX12, PLK3, SKIC3,
B3GALT6, OR52N2, MCRIP1, PPP6C, RPA3, FHDC1, PARVG, RFPL4B, HABP4, MDN1, RAD51, RBM25, NDUFAB1, COG4, NOP9, FAM234A, DYRK1A, ST8SIA6, MAGI3, GNPAT, ELOVL1, KRI1, RELL2, ENO3, MYO15B,
PRKACB, KDELR1, DIS3L2, MAP1S, PRKRA, TRPV2, SNRK, NME3, UBE3A, CEP350, CYP24A1, PLEKHA4, PGBD2, RPAP2, BRWD1, RRM1, PPP1R12A, DCTN1, SGPP1, PEX26, DHDH, FAF2, NAT9, IDUA, IRAK4,
RPS18, ZFP37, TMEM245, BRSK1, DDX24, VMAC, ANAPC13, MPST, CFAP74, GLIPR1L2, RNF19A, LMO2, ZGLP1, SEC11A, TRA2A, UPF1, DYRK1B, HYCC2, GRAMD1A, WASHC3, TZMP1, TLCD2, UHRF1, NEK11, YIPF2,
LURAP1, RBM14, DHRS7, MRPL51, INHBA, CBX3, BAP1, CHEK1, ATXN7L3, TFPI2, NR1D2, NUAK2, CNOT6L, STK38, INAFM1, FATE1, MT-ND4L, CHPF2, TFDP3, PLXNA2, PGAP2, ZNF275, USP27X, MBTD1, RUSF1,
MT2A, PANK3, PPP6R1, ALG9, DSC2, RNPS1, SNRNP27, PLIN2, RBX1, ECSIT, TMIE, GON7, FOXJ1, ZNF532, SZT2, MYCL, C3orf38, EGLN2, MRPL13, GDAP2, TMED10, TAF5, ZNF28, AARSD1, GPATCH8,
KLHL23, PPP2R5D, BLTP1, IL10RA, MTG2, DENR, CMPK1, NINL, NRBP2, PLCL1, CEP19, CYP2B6, UBIAD1, SPATA32, MNS1, PHF11, TMEM59, TRMT2B, IFT20, HHAT, FBXO9, VPS26B, MBOAT1, ISYNA1, RCC1L,
ISG20L2, TMEM208, CYP2U1, CENPF, ACO1, XRCC6, PLEKHM1, ZNF644, PPDPF, TSNAX-DISC1, CASP9, MRS2, ANKRD2, D2HGDH, CD93, GCN1, RHPN1, BDH1, ABCC5, MLF1, GNB4, JAKMIP1, AKR1C3, PCYOX1L, SPATS2L,
SRPRA, MXI1, LRRC59, ELOA, DENND1C, DESI1, CALML4, TMEM268, PRKCA, PAFAH2, AGK, WDR24, BCO1, CFAP53, CNOT9, ADAMTS6, ALDH9A1, RBMX, NFATC2IP, DMAC2L, SORT1, SORBS2, ZNF501, GRIK4, LSM4,
MYCBPAP, ALDH4A1, SYNJ2, NKD1, IFI6, ADGRL2, N4BP2L2, PI3, DDX19B, MGAT4D, BRD10, CCDC146, DMKN, TMEM106A, PDK1, CRIPAK, PLEK, CEP104, BICD2, BLOC1S3, WDR47, CCNK, STIP1, YTHDC2, SYNJ1,
GGT6, DHCR7, PLEKHG3, EMC4, APAF1, CTH, NEK3, LIG1, NCK2, WEE1, BNIP5, TRGJP2, ARIH1, CHCT1, CFAP184, GCC2, CDH15, DPF1, DDRGK1, PTGR1, PHACTR2, CCL3L1, FZD1, RCAN3, SLC26A11,
INPP5B, HIBADH, ITGAV, IFFO1, FZD2, CAMLG, ATP5F1E, MIF4GD, MECR, USF1, RNF8, TMEM154, ZBTB3, CCNQ, SLC27A3, RABAC1, CEP85, MICB, JRKL, TPST2, RAPGEF1, PDE6D, PSMA5, SMARCD3, CLCA4,
MRPL54, PPIL1, RPGRIP1, TESK1, AGGF1, POLR3E, THOC1, LOXL2, CCND2, PRMT9, PAGR1, PAH, UNK, TMEM109, VAMP7, QRSL1, TGFB2, SAFB, TRIM44, KIF15, FOXK2, TMEM256, SPTSSA, CALCOCO2, SRSF11,
TASOR, ZNF425, SGPP2, RASSF7, ZNF555, BCDIN3D, INTS2, ZFP1, EPB41L4B, STN1, ZNRF1, ALS2, CC2D2A, FBXL8, CHD7, LDHA, RBM47, MPP2, BICD1, PKD2, MED23, NCAPD2, NGRN, SLK, HERPUD2,
ITFG2, ZNF84, QRICH1, ZNF484, MED26, CCDC85B, DIP2A, MFSD8, C19orf47, TRIM45, PCDH12, CCDC88B, CRAT, PEAR1, SUN2, FANCD2, TRIM46, MTERF2, ZNF460, PLCG2, RAG1, ANXA5, ENDOG, ELL, IFT70B,
MACF1, CD1B, SALL2, GSN, ERCC3, TRIT1, TMEM141, MAP3K12, CELA2B, PRMT6, HMGB2, FBXO42, ORC6, SMPDL3B, TRAFD1, ZNF629, VCAM1, CRLF3, PRR5, INCENP, GBGT1, IDNK, DDR2, MOCOS, SLC39A8,
FZD5, MMP14, TRBJ2-1, AREL1, IFI44L, DDX6, ARID5B, DBNDD2, IRF7, TMIGD1, C5orf24, ZNF335, SACK1E, GDF9, DNAJC5B, HSD17B14, ATG4B, NECTIN3, TP53TG5, GALR2, RSRC2, ZDHHC1, PRAF2, TRIM56, FHIT,
PXN, FGL1, PRR16, COPG2, SCRIB, USP31, ADD1, ARSB, EMC8, PELI3, HSPA13, MADCAM1, CARD17P, PIP4P2, SLC3A2, NPAT, USP17L18, ZFYVE1, PTPRS, RBP5, CCHCR1, STK38L, JUP, PRR34, ZMYND19,
TXK, RMDN3, ZNF141, ARF3, SMIM10L2A, ABT1, BRD7, SFMBT1, AHCY, ABHD12, HECW1, RECQL4, TTF2, PKIA, PLSCR1, WDR19, BTG3, GPR148, NUP153, SLC25A6, CDK2AP2, MCRIP2, NOB1, YEATS2, S100A6,
YKT6, CBLN1, WNT5B, FOXO3, BOD1, IL27, OR2A12, PNPLA7, MRAP2, TMEM106B, EEF1D, ERMP1, MAGED1, SLC25A38, SPRING, H2AC11, MCTS1, SEC14L1, LSM7, ERAL1, GMEB2, TAF1A, GRPEL1, ILDR1, ACP6,
FBRSL1, TIMM10, MAPK1IP1L, LAT, ZDHHC24, RASSF6, CEP43, MOB1A, GRK6, PHF6, P2RY8, GAL3ST4, AASS, CTNNBIP1, VPS33B, KMT2B, HADH, ANAPC7, PGBD3, CTSC, ALDH1L1, PRC1, APOL2, PON2, BICDL1,
ALAS1, MTSS1, TBC1D8B, SYCE3, AGR2, IFFO2, C22orf23, SSTR5, GNAT2, SECISBP2, SNX19, CDADC1, TCFL5, ARHGEF12, AFG2A, APLP2, ANP32A, VIPAS39, TOPBP1, CENPI, VILL, CNIH4, FAAH2, PTGER4, ERCC1,
BOLA3, WDR43, SARAF, CHMP2B, ARHGEF9, NEIL2, FAHD2A, TMEM170A, PIK3CG, SP8, POU2F3, ZNF503, TMTC3, LRRC73, TMEM177, CTSS, LRRN4, TIFA, ZNF565, PTMA, KIF5C, NBR1, FCGRT, ECI1, AGER,
PCK2, XPO7, DCAF10, PPIC, GSKIP, RIN3, ZSWIM1, NACC1, ASCC1, SRD5A3, CACNA1F, CLNK, CASKIN2, CFAP97D1, ZPR1, ACAD8, NFAT5, DHX58, BLTP2, LRRC31, LRRC46, RNF141, ECE2, MCM9, POLD3,
NLN, PLXNB3, PNN, ZBTB17, CETN2, EIF4ENIF1, PINX1, UQCRC1, MARVELD1, PIP4K2A, PGPEP1, RBM33, MPV17, DYNC1LI2, CIAPIN1, TMEM169, ZNF10, TMEM150B, NAV3, WHAMM, DENND1B, PLCD3, LAG3, QPCT, ADRM1,
PLAGL1, GFOD2, RAD23B, PBX4, WDR11, NAV2, MEGF6, SRGN, GATM, PARP16, CDK5R2, CFH, PIWIL3, NOM1, BLOC1S4, SPRY4, MLH1, PTAFR, TTLL10, GLYCTK, MRPS16, GPC1, TBC1D1, R3HDM4, TFAP2C,
CTNND1, NLGN2, SEC61B, GABARAPL1, AIFM1, AP3S1, HSPA1B, EMP1, ATOSB, MRTFB, LSM14B, HOXB13, APEX2, ANKRD65, ZNF614, SOCS2, ATP7A, CCN5, NFIL3, HES6, EPS15, RERGL, CDK19, SPAG1, SLC16A13,
PDE4C, HEXIM1, MRPL28, AHSA1, SLC17A9, ANKRD10, C21orf91, AMD1, HAGH, ATP9B, RUNX2, TP53BP1, GPR88, CLN3, TTC29, NEK4, CEACAM4, BARD1, CYB5D1, NIPAL3, H2AC18, ADI1, ID3, SRPK2, NECAP2,
CREG2, SYS1-DBNDD2, SEC11C, MT1F, PRRC2C, PTTG1IP, LRFN3, MRPS28, ZNF239, MRPL12, CCNE1, DERL2, DOP1B, BAK1, SEPTIN11, SKA2, SKIDA1, SLC4A11, TESK2, MPRIP, CDK9, HVCN1, TIMM8B, TFAP4, VOPP1,
SF3A3, ZC3H12A, INTS8, TMEM209, CCDC91, YTHDC1, ZSCAN12, CD68, P2RX4, TAF10, PLEKHA1, NFIB, SLC25A5, TUBD1, PARP10, BACE1, ANKRD16, TLNRD1, TSPO, MICAL1, TRAPPC5, CMTM4, SLF2, SSX1, AANAT,
CTC1, CD5L, LMNA, EREG, SPACA5, EXOC6, TSC22D1, MANBAL, URGCP, ZNF575, ADCY6, CD9, USP46, PRCD, FRAT2, EIF4A3, USP43, NPHP3, MAU2, AOAH, USP11, CDK2, C8orf76, MFAP3L, REXO1,
FBXO45, TNIP1, ZNF18, MRPL14, RNFT2, PDCD7, SYTL5, LIPH, PCDHA12, ARID1A, ATP6V0A2, CARF, ATRAID, POLG2, CMC2, TTC39B, ZNF302, ATAD3B, P2RY12, PMIS2, SIDT2, ADCY4, TNFRSF10D, ENOX2, TM4SF5,
MIIP, SCFD1, AK6, TMEM79, METTL2A, CCDC15, CXCL8, USP19, WASHC2A, MYOM2, TMEM175, TUBG2, AURKA, STAP2, CAB39, SLC30A1, PRKCZ, REX1BD, AXIN2, EXD2, SPATA4, CERS6, ABHD17A, TLR1, PRPF31,
UNC5B, PLCXD2, PHB2, FAM174B, EIF3G, ZNF670-ZNF695, PLAAT4, MAD1L1, POP4, TMEM219, PTS, NDUFA1, S1PR3, KCNH6, CCDC183, PPP1R13B, COQ8A, IMP4, NPRL2, ABI3, TAX1BP1, RABL2B, COMMD4, SAT1, PROM1,
WIPI1, GPANK1, CHMP5, FADS1, RIPOR2, METTL6, RPSA, FBXL16, THBS1, FBXL18, CDC16, RGS7, CBY1, MUL1, RPN2, C2orf76, TMEM234, ORMDL3, CSNK1G1, SYF2, TSNAX, EPC1, TRAPPC10, ANKRD17, FABP3,
SPAG5, GNAI3, SF3B6, ASH2L, UROS, ZYX, EAPP, PALMD, MRPL24, INTS3, DUSP22, ATP13A4, SLC25A11, LOC100505841, ATG9A, MYORG, TMEM260, MTA3, RNF111, LPCAT2, CXCL16, ARIH2, ATAT1, PPIE, ADPRM,
DDX3X, PES1, ADGRD1, EP400P1, ZNF598, TOP2B, PIWIL1, EDEM3, CD22, PCYT1A, TNFAIP6, IVL, P4HTM, KNTC1, OPN3, BCL2L13, UBE2E1, PIN1, CNP, ARMCX5, ZNF600, DENND4B, PLCL2, BCOR, GMPPA,
TRABD, GLRX2, EPOR, SLC25A40, NUP62, CHRNA9, GPR137, RICTOR, GARIN2, ARL14, C5orf34, SRSF7, CASK, RPL36AL, CHCHD1, C10orf143, TMEM38B, NAAA, DNAL1, CLRN2, PARP2, NBEAL1, FOS, EPHB3, VPS13D,
C1D, TRAPPC2B, SRSF1, KBTBD8, PSMA2, TEFM, SDHAF1, TTC27, GNG5, FBXO30, GGA2, FKBPL, MIMS2, TEAD3, GALNT10, RNF167, CFAP58, ACD, PTPN22, LAIR1, PET117, GLRX, NIPA1, IGFLR1, TYW1B,
NR1I2, DIP2B, NCF4, POLB, ATP13A3, PROSER2, RETREG2, ZNF347, ANKRD36, AFG2B, MRTO4, SLC61A1, EPHB6, DLAT, TTC21A, U2SURP, RPGR, SLC48A1, ATG3, UTP15, COL8A1, PIERCE2, CYS1, TMEM243, TPMT,
CYTIP, LRRC61, CIART, RPL26L1, CYB5B, DUSP5, EIF4B, AP1M1, ACOT1, IL4R, TMEM39A, ZNF516, SNRNP48, RAB5C, EML6, SIAE, CD164, PICK1, MED22, PCM1, RACGAP1, INCA1, TMEM91, NARS1, SLC25A43,
BRK1, PI4K2A, AHI1, ITPA, PDPR, SIDT1, KLHDC3, CD86, DGKA, MACROD2, ADAP1, COG3, PFAS, NUP98, PACSIN1, REEP1, PRDX3, DNAAF9, OTUD6B, LGALS1, ARHGEF25, POLR3C, UNC13D, UBR4, ZNF624,
ANKRD34A, PYY, COPS6, STK10, BACE2, LIG3, AK7, SLC25A51, SNX20, LGALS3BP, IMMP1L, POFUT2, MMP10, GPR141, CEP295, CCNG2, PDK2, CABIN1, LMCD1, BNIP3, AKR1B15, BFSP1, DERL1, LOC102724594, ATR,
ADORA3, GPAT3, GTF2E2, FMNL2, KCNJ6, HNRNPA2B1, UBE2I, SLITRK3, CDK11A, RUBCN, MRPL21, PC, TICRR, KIAA2013, APOC2, SMAP2, COA6, CRNKL1, SLC35A5, EPB41L2, SH3BP1, DSCC1, NCLN, ASPSCR1, IAH1,
AHSA2P, PCCA, SPATA2, MAJIN, STAMBP, SNRPE, MT1X, SOAT1, B4GALT5, ICE1, SERF2, ALG1, LRRFIP2, SNX11, TXLNA, MYO5C, NRXN2, GSPT2, WDR18, FEZ2, TAGLN3, STX5, ANTKMT, CTXN1, CBLB,
TG, PLCH1, VRK3, COMT, HDIP1, POM121C, ACTA2, VCF2, GGPS1, RAD51B, SAMD12, HDAC9, TMEM222, DDX60, TTLL4, VWDE, NHLRC1, RCC2, SUPT5H, CEP126, PGAM1, ANKRD54, RPS3, PPP3CB, DLGAP5,
ZNF177, ATP11C, POLA1, MATCAP1, JMJD1C, AMPH, YBX3, CUEDC2, CCNI, GTF3A, MLLT1, CYREN, UMAD1, SLC39A6, KIF1B, NCKAP1, RIPOR1, CLIP1, GOLPH3, TMEM50B, PIP4K2C, DEPDC7, YAP1, ZNF296, CATSPERD,
FAT4, PFKM, BLOC1S6, NCEH1, DARS2, TRBJ2-2, DNAH2, CORO6, MCM8, CRACDL, ALG12, LENG8, YARS1, MMGT1, KIF14, DNAJA1, ATG4D, NFATC3, BFSP2, SPAG4, ARMC5, MTMR14, RABGGTB, RELT, LEKR1,
CD300A, MUC3A, SLTM, B4GALT1, PAQR4, AKR1D1, TIMM10B, SCN9A, NDUFA6, SSB, COX10, DCLK1, USP9X, SEZ6, ELK1, ZNF668, DNAJC17, CUL1, CFAP77, TNRC6C, STRA6, SIPA1, SMU1, MPP7, ZNF573,
CFAP91, PRKCE, TAF11, NAB1, C19orf33, SNORC, LYSMD3, CDC20B, HK1, KCTD17, DGKI, BAG1, MICALL2, PRAME, GLRX5, MUC1, SLC16A3, CIAO2A, SETD4, SACM1L, HPCAL1, GFPT2, CFAP92, DAXX, DAB1,
NPR3, ITGBL1, CAMK2N1, COPRS, PLP2, EXO5, SINHCAF, PCDH9, AHCYL1, EDRF1, MPHOSPH9, TM2D1, MRPL20, SMARCC1, RASA2, ARHGAP32, ZFAND6, AXDND1, ABHD14A-ACY1, PTPRG, TNPO1, IFNAR1, HPCA, FANCI, RNF17,
KIF13B, IDH2, BRICD5, SCN11A, USP2, NISCH, TAS2R42, FBXW8, NOVA2, SAV1, GCC1, WDR33, ZNF805, GOLT1B, TSTD1, SLC35B1, GULP1, NUBPL, CES2, KRT17, PDLIM3, TMEM68, EIF5, AP3M2, RABEP1,
TCP11L1, ZIC2, G6PC3, VARS1, ADSS1, ADAM9, ZSCAN29, CDC37, ADRB2, ELF1, MICU2, NINJ1, UPK3B, CPSF1, RAB19, IFNA1, INTS11, USP1, ZNF813, DSEL, HARBI1, PYURF, EDARADD, GMPS, HAL,
RAF1, LIG4, IPO13, FKBP1A, PLCE1, EXOSC1, ADORA2A, PEX14, DET1, FBXO36, OASL, ADTRP, TEP1, SMC4, KLHDC7B, DNLZ, KLHL25, EXOSC6, SUPT16H, CD109, PTPN4, PRPF4, ZNF423, ZBTB49, CH25H,
DEAF1, IFT74, DOCK8, CUEDC1, MOCS2, RAB18, ALDH1A2, RRAD, IPO4, RNF32, CSPP1, MEPCE, PRPF38B, RFWD3, TSPAN12, GMPR, FGR, HKDC1, TLE6, NBEAL2, CLBA1, ZNF45, MIOS, OTUD7A, GMPR2,
GPSM3, FRRS1, NAA25, GATAD1, MB21D2, PRPF40A, POC5, GDPD1, REEP6, DOK7, TCIRG1, PPID, CSNK1E, ZMAT5, DCLRE1B, FAF1, TAPT1, HSPA14, BRI3, SLC37A2, TUBA1A, FUZ, MN1, MRPL44, MRM2,
SV2A, COX6B1, ZNF774, UGGT2, PELI2, DSE, R3HCC1, TACC1, LSM5, SLC24A1, LY96, FITM2, B3GALT5, PLEKHA7, PCLAF, ME1, VIPR1, NFXL1, PTPRH, FBXO48, ZZEF1, CCL25, PEX3, ARHGAP1, PLSCR2,
PLEKHB2, AP1S2, TMEM126B, BMPR2, MRPL27, KBTBD3, WFDC3, SCPEP1, ZNF324B, CLEC7A, RTF2, ELK4, ATAD5, PLA2G15, RBM15, ALKBH5, AMT, COPS3, NUDT17, SPG7, MAF, MAFA, TTC7A, PGAP3, YWHAE,
CA8, OPTN, GTF2B, ST6GAL2, TMEM35B, MAP3K1, LRP2, DENND3, GNAL, NECTIN1, KAT6B, CNTLN, TFEB, RNF41, FAM131A, YIPF7, CLDN7, ATL3, PPP5D1P, FAM110A, CPNE8, TIPARP, GSR, PTGES2, HAPSTR1,
RAB14, FGF19, RNF14, ASAP1, CUX1, SLC15A3, CD200R1L, SUCO, GABPA, ZNF576, BTBD2, ACADS, EXOC3L1, MSRA, ZBTB6, PLEKHG4, ARPIN, PPEF1, KBTBD6, SLC38A2, TSSK3, LAMA2, POLE3, KCNQ4, RAB40B,
IST1, VAMP2, ZNF627, HGFAC, CASP4, ARMH4, LACC1, SDF4, KMT2D, USP7, IARS2, QNG1, ZGRF1, POU2F2, SUCNR1, LFNG, RAB37, SLC25A17, MASTL, TRIAP1, REEP4, HLCS, TMEM214, MANF, MIR1915HG

Transcription factor: IRF1 (interferon regulatory factor 1)
